# gamma-aminobutyric acid receptor clustering

Organism: Xenopus tropicalis
Source: Gene Ontology annotations
Aspect: biological process
Evidence codes: IBA biological aspect of ancestor

The receptor clustering process in which gamma-aminobutyric acid (GABA) receptors are localized to distinct domains in the cell membrane.

Genes annotated directly (3):
- lhfpl4 (LHFPL tetraspan subfamily member 4): involved in, IBA
- gphn (gephyrin): involved in, IBA
- shisa7 (shisa family member 7): involved in, IBA

Identifier: GO:0097112
Synonyms: GABA receptor clustering
Parent terms: is a neurotransmitter-gated ion channel clustering; part of postsynaptic membrane organization
